Organism: Gallus gallus
Source: Gene Ontology annotations
Aspect: biological process
Evidence codes: IBA biological aspect of ancestor

Genes annotated directly (1):
- SVEP1 (sushi, von Willebrand factor type A, EGF and pentraxin domain containing 1): involved in, IBA

Further genes annotated to more specific terms (8):
- BMPR2 (bone morphogenetic protein receptor type 2)
- FLT4 (fms related tyrosine kinase 4)
- TIE1 (tyrosine kinase with immunoglobulin like and EGF like domains 1)
- CCBE1 (collagen and calcium binding EGF domains 1)
- LGALS8 (galectin 8)
- PROX1 (prospero homeobox 1)
- A0A8V0XX09
- PTPN14 (protein tyrosine phosphatase non-receptor type 14)

GO term: lymph vessel morphogenesis
The process in which the anatomical structures of lymph vessels are generated and organized. The lymph vessel is the vasculature carrying lymph.
Identifier: GO:0036303
Parent terms: is a anatomical structure morphogenesis; part of lymph vessel development
Child terms with annotated genes: lymphangiogenesis (7); lymphatic endothelial cell migration (1)
